Phenotype: Ectodermal dysplasia
Species: Homo sapiens
Database: Human Phenotype Ontology gene annotations
Description: Ectodermal dysplasia is a group of conditions in which there is abnormal development of the skin, hair, nails, teeth, or sweat glands.
Identifier: HP:0000968
Parent terms: is a Generalized abnormality of skin

Genes with this phenotype in their diseases (27):
- GTPBP2 (GTP binding protein 2): Jaberi-Elahi syndrome (OMIM:617988, 1/1)
- HOXC13 (homeobox C13): ectodermal dysplasia 9, hair/nail type (OMIM:614931, 3/3)
- MBTPS2 (membrane bound transcription factor peptidase, site 2): IFAP syndrome 1, with or without BRESHECK syndrome (OMIM:308205)
- NLRP1 (NLR family pyrin domain containing 1): corneal intraepithelial dyskeratosis-palmoplantar hyperkeratosis-laryngeal dyskeratosis syndrome (OMIM:615225)
- CILK1 (ciliogenesis associated kinase 1): Cranioectodermal dysplasia 6 (OMIM:621337, 1/1)
- EVC (EvC ciliary complex subunit 1): Ellis-van Creveld syndrome (OMIM:225500)
- NFKBIA (NFKB inhibitor alpha): Hypohidrotic ectodermal dysplasia with immunodeficiency (ORPHA:98813, very frequent)
- NECTIN1 (nectin cell adhesion molecule 1): cleft lip/palate-ectodermal dysplasia syndrome (OMIM:225060, 1/1); Cleft lip/palate-ectodermal dysplasia syndrome (ORPHA:3253, very frequent)
- ORAI1 (ORAI calcium release-activated calcium modulator 1): combined immunodeficiency due to ORAI1 deficiency (OMIM:612782, 2/2)
- IKBKG (inhibitor of nuclear factor kappa B kinase regulatory subunit gamma): ectodermal dysplasia and immunodeficiency 1 (OMIM:300291); Hypohidrotic ectodermal dysplasia with immunodeficiency (ORPHA:98813, very frequent)
- IFT43 (intraflagellar transport 43): cranioectodermal dysplasia 3 (OMIM:614099)
- AIRE (autoimmune regulator): Autoimmune polyendocrinopathy type 1 (ORPHA:3453, frequent)
- GJB6 (gap junction protein beta 6): Clouston syndrome (OMIM:129500)
- AXIN2 (axin 2): AXIN2-related polyposis (ORPHA:401911)
- WDR35 (WD repeat domain 35): cranioectodermal dysplasia 2 (OMIM:613610)
- WNT10A (Wnt family member 10A): Schopf-Schulz-Passarge syndrome (OMIM:224750); Schöpf-Schulz-Passarge syndrome (ORPHA:50944, very frequent)
- SMARCAD1 (SNF2 related chromatin remodeling ATPase with DExD box 1): BASAN syndrome (OMIM:129200)
- IFT122 (intraflagellar transport 122): cranioectodermal dysplasia 1 (OMIM:218330)
- TP63 (tumor protein p63): ankyloblepharon-ectodermal defects-cleft lip/palate syndrome (OMIM:106260, 1/1); ectrodactyly, ectodermal dysplasia, and cleft lip-palate syndrome 3 (OMIM:604292); EEC syndrome (ORPHA:1896, frequent); 1 more
- EDAR (ectodysplasin A receptor): ectodermal dysplasia 10A, hypohidrotic/hair/nail type, autosomal dominant (OMIM:129490)
- KREMEN1 (kringle containing transmembrane protein 1): ectodermal dysplasia 13, hair/tooth type (OMIM:617392, 11/56)
- PKP1 (plakophilin 1): epidermolysis bullosa simplex due to plakophilin deficiency (OMIM:604536)
- ITPR3 (inositol 1,4,5-trisphosphate receptor type 3): immunodeficiency 133 (OMIM:621254, 4/5)
- EDARADD (EDAR associated via death domain): ectodermal dysplasia 11B, hypohidrotic/hair/tooth type, autosomal recessive (OMIM:614941, obligate); ectodermal dysplasia 10A, hypohidrotic/hair/nail type, autosomal dominant (OMIM:129490)
- NECTIN4 (nectin cell adhesion molecule 4): ectodermal dysplasia-syndactyly syndrome 1 (OMIM:613573)
- CDH3 (cadherin 3): EEM syndrome (OMIM:225280)
- EVC2 (EvC ciliary complex subunit 2): Ellis-van Creveld syndrome (OMIM:225500)

Genes in whose patients this phenotype was looked for and not seen (1):
- TP63 : orofacial cleft 8 (OMIM:618149, 0/1)
